Set: BRD1
Species: Homo sapiens
Database: Harmonizome dataset Pathway Commons Protein-Protein Interactions
Description: bromodomain containing 1. This gene encodes a bromodomain-containing protein that localizes to the nucleus and can interact with DNA and histone tails. The encoded protein is a component of the MOZ/MORF acetyltransferase complex and can stimulate acetylation of histones H3 and H4, thereby potentially playing a role in gene activation. Variation in this gene is associated with schozophrenia and bipolar disorder in some study populations. Alternative splicing results in multiple transcript variants. [provided by RefSeq, Feb 2015] (NCBI Entrez Gene Database, 23774)
Link: http://www.ncbi.nlm.nih.gov/gene/23774
Set type: interacting protein
Association: protein-protein associations from low-throughput or high-throughput protein-protein interaction data
Measurement: association by data aggregation

Genes (13):
CEP126, FEZ1, FEZ2, H2AX, H3-3A, H3C15, H3C2, ING5, SS18L1, TAL1, UBC, VIM, ZNF512B
